Organism: Mus musculus
Source: MSigDB 2026.2.Mm, GO biological process

Members (45):
Actr1a, Actr1b, Bin1, Bltp1, Cav3, Cdc42, Cdc42bpa, Cdk9, Cep120, Clmn, Dctn1, Dctn2, Dmd, Dock7, Dync1h1, Ehbp1l1, Fhod1, Hhex, Hook3, Kif1a, Lmna, Lmnb1, Lmnb2, Myh10, Nherf1,
Ntn1, Nudc, Pabpc1l, Pafah1b1, Pax6, Pcm1, Ptk2, Sirt1, Slit1, Sun1, Sun2, Syne1, Syne2, Syne3, Tacc1, Tacc2, Tacc3, Tlk2, Tmem201, Trim58

Gene set: GOBP_NUCLEUS_LOCALIZATION
nucleus localization
Exact source: GO:0051647
